Organism: Homo sapiens
Source: miEAA, miRPathDB GO Biological process mature

microRNAs (39):
hsa-miR-1181 hsa-miR-125a-5p hsa-miR-125b-5p hsa-miR-126-3p hsa-miR-128-1-5p hsa-miR-128-2-5p hsa-miR-133b hsa-miR-138-5p hsa-miR-140-5p hsa-miR-145-5p hsa-miR-146a-5p hsa-miR-155-5p hsa-miR-199a-5p hsa-miR-19a-3p hsa-miR-200a-3p hsa-miR-200c-3p hsa-miR-204-5p hsa-miR-205-5p hsa-miR-21-5p hsa-miR-218-5p hsa-miR-22-3p hsa-miR-223-3p hsa-miR-2861 hsa-miR-29a-3p hsa-miR-29b-3p
hsa-miR-301a-5p hsa-miR-326 hsa-miR-34a-5p hsa-miR-34c-5p hsa-miR-3617-5p hsa-miR-378a-3p hsa-miR-422a hsa-miR-451a hsa-miR-4761-3p hsa-miR-494-3p hsa-miR-641 hsa-miR-663a hsa-miR-9-3p hsa-miR-9-5p

microRNA set: glial cell differentiation
